Organism: Homo sapiens
Source: Enrichr library Rare Diseases AutoRIF Gene Lists
Set type: genes associated with a disease
Resource: https://amp.pharm.mssm.edu/geneshot/

Genes (105):
OLIG2, SCN1A, SDHB, LYN, PIK3CA, RAC1, TCF3, TRPV1, CA2, RAF1, RHEB, TBC1D7, HIF1A, SQSTM1, PDK1, CDKN1A, MYC, RPTOR, EIF4EBP1, CD34, CA1, SLC2A1, CEACAM5, CRTC2, PKHD1,
IRS1, AKT1S1, DCX, EIF4E, RHO, PAFAH1B1, TSC1, FLNA, PKD1, CAD, GFAP, MTOR, TG, CTNNB1, CDKN2B, STK11, STAT3, RHOA, C2, SREBF1, CASP3, AKT1, PKD2, HRAS, FKBP8,
KRAS, DDIT4, SRC, SCN8A, RB1, NF1, MEN1, EGFR, TSC2, MMP2, TGFB1, RPS6, PGD, VEGFA, RICTOR, BRAF, FMR1, IGF1R, AKT3, OGG1, CD68, BAD, PTK2, MAL, CDK4,
TERT, ULK1, AMHR2, NF2, CRTC1, FOXO3, CDKN1B, BDNF, EGF, FASN, PTEN, FLCN, XBP1, EMX2, GSK3B, STXBP1, SIRT1, ARC, FGFR3, CCND1, TFE3, MSC, MITF, TP53, CDKN2A,
APC, POMC, PI3, UBE3A, VHL

Set: Tuberous sclerosis type 1
